Relations of Homo sapiens TLR4 in curated interaction databases, through Pathway Commons

TLR4 interacts with ADIPOR1 (IntAct) [PMID 29190778]; BCL10 (HPRD) [PMID 15213237]; BGN (IntAct) [PMID 24480070]; BIRC2 (HPRD) [PMID 19898473]; BIRC3 (HPRD) [PMID 19898473]; BTK (BioGRID/HPRD) [PMID 12724322]; CAV1 (BioGRID) [PMID 21715681]; CD14 (HPRD) [PMID 12196527]; CD36 (IntAct) [PMID 20037584]; CNPY4 (HPRD) [PMID 16338228]; CUL4A (BioGRID) [PMID 30945288]; DEFB4A (HPRD) [PMID 12411706]; DEFB4B (HPRD) [PMID 12411706]; EGFR (IntAct) [PMID 17126326]; F2RL1 (IntAct) [PMID 18622013]; FCN1 (IntAct) [PMID 29150600]; FGG (IntAct) [PMID 29150600]; FN1 (BioGRID) [PMID 35690624]; GFAP (BioGRID) [PMID 29382328]; HGS (BioGRID) [PMID 16467847]; HMGB1 (IntAct/HPRD) [PMID 16267105, 20067962, 20547845]; HSP90B1 (HPRD) [PMID 11912201]; HSPA4 (BioGRID) [PMID 22461698]; HSPA8 (BioGRID) [PMID 21911421]; HSPD1 (IntAct) [PMID 20067962].
TLR4 interacts with IKBKG (HPRD) [PMID 19898473]; IRAK1 (BioGRID/HPRD) [PMID 9625770, 21911421]; IRAK2 (HPRD) [PMID 9625770]; IRAK4 (IntAct/BioGRID) [PMID 21220427, 21829704]; LY96 (BIND/IntAct/DIP/BioGRID/HPRD) [PMID 10359581, 11976338, 15728506, 17803912, 19060881, 19252480 and 2 more]; MAP3K7 (HPRD) [PMID 19898473]; MAPK8IP3 (HPRD) [PMID 12941697]; MBL2 (IntAct) [PMID 21383675]; MFN1 (BioGRID) [PMID 32802180]; MYD88 (IntAct/BioGRID/HPRD) [PMID 10952994, 12646618, 15107846, 15728506, 17126326, 17258210 and 6 more]; NOX4 (IntAct/HPRD) [PMID 15356101, 17064675]; OPA1 (BioGRID) [PMID 32802180]; PIK3AP1 (BioGRID) [PMID 27909057]; PPP4C (BioGRID/HPRD) [PMID 18634786]; PRKCZ (BioGRID) [PMID 21911421]; RAB1A (BioGRID) [PMID 35343654]; RBFOX3 (BioGRID) [PMID 29382328]; RIPK2 (HPRD) [PMID 15691841]; RNF115 (BioGRID) [PMID 35343654]; RNF216 (BioGRID/HPRD) [PMID 15107846, 29740218]; SERTAD1 (BioGRID) [PMID 21988832]; SIGIRR (BioGRID/HPRD) [PMID 12925853]; SIGLEC11 (IntAct) [PMID 25187624]; SIGLEC5 (IntAct) [PMID 25187624]; SIGLEC6 (IntAct) [PMID 25187624].
TLR4 interacts with SIGLEC7 (IntAct) [PMID 25187624]; SIGLEC9 (IntAct) [PMID 25187624]; SMAD3 (BioGRID) [PMID 21988832]; SRC (BioGRID) [PMID 20379791, 21911421]; STK11IP (IntAct/BioGRID) [PMID 21903422]; STUB1 (BioGRID) [PMID 21911421]; SYK (BioGRID/HPRD) [PMID 14699155, 23962979]; TBK1 (BioGRID) [PMID 21911421]; TICAM1 (BioGRID/HPRD) [PMID 14519765, 19656901, 19898473, 25736436, 31511519]; TICAM2 (IntAct/BioGRID/HPRD) [PMID 14519765, 17258210, 18221795, 21829704, 21903422, 25736436 and 1 more]; TIRAP (IntAct/BioGRID/HPRD) [PMID 11526399, 11544529, 17258210, 18221795, 20048342, 21829704 and 1 more]; TLR1 (BioGRID/HPRD) [PMID 11932926]; TLR5 (HPRD) [PMID 12794153]; TLR6 (IntAct) [PMID 20037584]; TNC (IntAct) [PMID 29150600]; TNFSF9 (BioGRID) [PMID 24084649]; TNN (IntAct) [PMID 29150600]; TNR (IntAct) [PMID 29150600]; TOLLIP (BioGRID/HPRD) [PMID 11751856]; TRAF3 (IntAct/BioGRID) [PMID 21903422, 32802180]; TRAF6 (BioGRID/HPRD) [PMID 18634786, 19898473, 21911421, 35463988]; TRIL (BioGRID) [PMID 19710467]; TRIM44 (BioGRID) [PMID 30922374]; TRIM69 (BioGRID) [PMID 21911421]; UBE2N (HPRD) [PMID 19898473].
TLR4 interacts with UBQLN1 (BioGRID) [PMID 21695056]; USP13 (BioGRID) [PMID 33195243]; ZG16B (IntAct) [PMID 20802527].
TLR4 is in a complex with LY96 (IntAct) [PMID 12360211, 14609719, 14681455, 19252480, 33576548, 34180006]; TICAM1 (CORUM) [PMID 14519765]; TICAM2 (CORUM) [PMID 14519765]; TLR6 (IntAct) [PMID 14681455, 20037584, 33576548, 34180006].